Organism: Dictyostelium discoideum
Source: Gene Ontology annotations
Aspect: molecular function
Evidence codes: IBA biological aspect of ancestor; IDA direct assay; IEA electronic annotation; ISS sequence or structural similarity; TAS traceable author statement

Genes annotated directly (12):
- adh5 (alcohol dehydrogenase, class 3): enables, IEA; ISS; IBA
- cda (cytidine deaminase): enables, IEA; ISS
- DDB_G0284915 (class II aldolase/adducin, N-terminal domain-containing protein): enables, ISS; IEA
- limB: enables, ISS PMID:10749929
- limF: enables, TAS PMID:15962002
- lkhA (leukotriene A4 hydrolase): enables, IEA; ISS
- pex12: enables, IEA; ISS
- psaA (puromycin-sensitive aminopeptidase-like protein): enables, IDA PMID:22345351; IEA
- pyd2 (pyrimidine hydrase): enables, IDA PMID:12626710
- qpct (glutaminyl-peptide cyclotransferase): enables, ISS; IBA
- rabif (Mss4-like family protein): enables, ISS; IEA
- wrky1 (hypothetical protein): enables, ISS PMID:15629062

Genes annotated directly: enables, IEA (257):
DDB_G0274307, DDB_G0272748, DDB_G0268444, DDB_G0272348, DDB_G0286515, DDB_G0293202, DDB_G0271832, DDB_G0272442, DDB_G0268322, DDB_G0284853, DDB_G0271740, DDB_G0284325, DDB_G0279873, DDB_G0270646, DDB_G0271798, DDB_G0293590, DDB_G0278133, apnA, ubpA, mgluS, gtaW, DDB_G0293274, DDB_G0271876, DDB_G0279803, DG1106,
mtr, DDB_G0290971, DDB_G0271270, DDB_G0273921, DDB_G0271914, DDB_G0293328, DDB_G0292284, sf3a2, gtaM, DDB_G0279891, adprt1B, mpi, DDB_G0290965, gtaC, DDB_G0275351, DDB_G0293290, spt4, DDB_G0290043, DDB_G0286135, dnaja5, DDB_G0268814, DDB_G0283475, DDB_G0279211, DDB_G0269884, DDB_G0272628,
DDB_G0290215, DDB_G0288093, DDB_G0279003, sir2A, rbx1, DDB_G0274643, zfand, allB1, DDB_G0273767, rpa12, DDB_G0273643, DDB_G0272030, DDB_G0292302, DDB_G0290889, DDB_G0287799, DDB_G0278761, DDB_G0289341, DDB_G0289795, DDB_G0285763, DDB_G0287859, DDB_G0293552, DDB_G0270276, DDB_G0290597, DDB_G0278433, DDB_G0267754,
DDB_G0289637, gtaY, gtaJ, DDB_G0283189, DDB_G0273077, ypel, gtaQ, gtaH, pex2, DDB_G0273509, cpsf4, DDB_G0269402, DDB_G0270506, DDB_G0271294, gtaT, gtaX, DDB_G0290931, DDB_G0293392, DDB_G0282171, DDB_G0272829, DDB_G0273419, DDB_G0274743, gtaE, DDB_G0274877, DDB_G0271732,
DDB_G0284249, gtaG, DDB_G0286991, gtaV, DDB_G0271680, DDB_G0276213, DDB_G0284245, DDB_G0276047, DDB_G0276813, DDB_G0284175, DDB_G0291145, coq4, DDB_G0270590, DDB_G0279871, DDB_G0283097, stkA, pex10, cnrK, psaB, DDB_G0271956, gtaI, DDB_G0280707, gtaP, DDB_G0270266, DDB_G0268260,
sec23, DDB_G0281217, xrn2, DDB_G0284515, DDB_G0278229, DDB_G0268872, DDB_G0290109, DDB_G0280007, DDB_G0289043, gtaF, DDB_G0280603, vps13l, DDB_G0267744, DDB_G0290113, DDB_G0270200, rpb12, DDB_G0279899, irlC, DDB_G0291966, gefO, DDB_G0284657, DDB_G0276057, DDB_G0271188, DDB_G0289819, DDB_G0267834,
DDB_G0273155, taf2, DDB_G0281777, DDB_G0294338, DDB_G0289617, DDB_G0278981, DDB_G0271950, DDB_G0279177, DDB_G0283425, DDB_G0288683, DDB_G0280079, gtaU, DDB_G0279843, DDB_G0283193, DDB_G0270098, DDB_G0273539, DDB_G0275145, DDB_G0268092, DDB_G0285989, DDB_G0289717, DDB_G0273381, cahA, malaS, DDB_G0285149, DDB_G0289849,
DDB_G0277243, DDB_G0280879, DDB_G0286361, DDB_G0290029, DDB_G0271372, DDB_G0273505, DDB_G0286083, DDB_G0280513, anapc11, DDB_G0289641, DDB_G0291872, DDB_G0291348, DDB_G0283255, DDB_G0290883, DDB_G0274085, DDB_G0277577, DDB_G0283893, DDB_G0284355, DDB_G0272098, DDB_G0291023, cpras1, DDB_G0276881, DDB_G0292128, gtaK, DDB_G0283195,
cigB, DDB_G0292818, rpb9, snrpC, DDB_G0272809, suvA, DDB_G0281785, gtaO, ubr7, zpr1, DDB_G0290505, DDB_G0289753, DDB_G0280393, gtaS, zfaA, DDB_G0292096, DDB_G0288001, DDB_G0279877, DDB_G0279901, DDB_G0273435, pter, DDB_G0292902, DDB_G0288473, DDB_G0285959, adprt1A,
tcea1, dnpep, DDB_G0273433, DDB_G0292642, DDB_G0280121, DDB_G0281595, DDB_G0290527, DDB_G0288963, alaS, DDB_G0267788, comH, sf3a3, rbrA, DDB_G0282019, DDB_G0272340, DDB_G0272454, DDB_G0275103, DDB_G0286289, DDB_G0285705, allB2, gtaL, DDB_G0289421, usp39, sf1, DDB_G0283939,
upf1, DDB_G0270130, DDB_G0287613, gtaR, DDB_G0286163, DDB_G0290507, gtf2h2

Genes annotated directly: enables, ISS (5):
DDB_G0269726 gtf2b fntB hemB rabggtb

Genes annotated directly: enables, IEA; IBA (7):
- DDB_G0270180 (hypothetical protein)
- DDB_G0271044 (hypothetical protein)
- guaD (guanine deaminase)
- rpb10 (RNA polymerase I core subunit)
- rps29 (40S ribosomal protein S29)
- sec24 (hypothetical protein)
- sec24l (hypothetical protein)

Genes annotated directly: enables, IBA (4):
- DDB_G0270194 (DUF866 family protein)
- DDB_G0281589 (COBW domain-containing protein)
- DDB_G0282209 (type A von Willebrand factor domain-containing protein)
- litaf (hypothetical protein)

GO term: zinc ion binding
Binding to a zinc ion (Zn).
Identifier: GO:0008270
Synonyms: zinc binding; Zn binding
Parent terms: is a transition metal ion binding
